# negative regulation of late endosome to lysosome transport

Organism: Homo sapiens
Source: Gene Ontology annotations
Aspect: biological process
Evidence codes: IMP mutant phenotype; TAS traceable author statement

Any process that stops, prevents or reduces the frequency, rate or extent of late endosome to lysosome transport.

Genes annotated directly (2):
- VPS35 (VPS35 retromer complex component): involved in, IMP PMID:23563491
- LRRK2 (leucine rich repeat kinase 2): involved in, TAS PMID:23949442

Identifier: GO:1902823
Synonyms: down regulation of late endosome to lysosome transport; down-regulation of late endosome to lysosome transport; downregulation of late endosome to lysosome transport
Parent terms: is a regulation of late endosome to lysosome transport; is a negative regulation of vacuolar transport
Regulates: negatively regulates late endosome to lysosome transport
